GO term: convergent extension involved in gastrulation
Species: Bos taurus
Database: Gene Ontology annotations
Description: The morphogenetic process in which an epithelium narrows along one axis and lengthens in a perpendicular axis usually resulting in the formation of the three primary germ layers, ectoderm, mesoderm and endoderm.
Identifier: GO:0060027
Parent terms: is a embryonic morphogenesis; is a convergent extension; part of gastrulation
Aspect: biological process
Evidence codes: IEA electronic annotation

Genes annotated directly (1):
- NPHP3 (nephrocystin 3): involved in, IEA
